PANC-08-13
Homo sapiens, Harmonizome dataset GDSC Cell Line Gene Expression Profiles

Set type: cell line
Association: gene-cell line associations by differential expression of gene across cell lines
Measurement: gene expression by microarray

High expression (122):
SPTLC2, ADGRF1, FAM111A, BAG4, SMAD3, ACP6, ASAP2, AQP5, MEGF9, PLAAT4, CTNND1, PDE8A, ARHGAP5, KLHDC2, NXF1, PLAT, ATG14, ITPRID2, UBE2E3, FLNB, PRSS1, STYK1, EPHX3, NPEPPS, AGO2,
PRSS3P2, GALNT12, SAV1, SCEL, TMPRSS4, ITGA2, PRSS2, ELOVL6, FBXO34, TJP2, TRAK1, DHRS9, GLRX5, SUPT7L, RAB11FIP1, IKBKB, CEACAM1, SLC1A1, VILL, UBE4A, TTLL5, DOCK9, HS3ST1, IL33R, CST6,
RARRES1, STK39, RASA1, INSIG2, MALL, CTSE, ADAM9, FBXL2, GALC, GCC2, DNMBP, AKAP12, TMPRSS2, DTX4, NEMF, ANO1, FCGBP, LRP5, CLDN18, INSL6, AQP6, ERLIN2, CXCL5, PDLIM5, UFD1,
AP4S1, LTBR, TGFBR2, TMBIM1, BAZ1A, BBS1, PANX1, FNDC3B, POLB, TNFRSF21, GPR107, NR5A2, CDC42EP2, MYO5C, DPY19L4, CGRRF1, MYD88, TGM2, CLIC5, CEACAM6, SNW1, SNX6, ST14, PSEN1, IL18R1,
KIF13B, PPL, GALNT7, DGCR2, SLC41A3, BID, MST1R, TPSD1, PLAC8, TMC5, BNIP2, MANSC1, MRPL49, FDX1, CMTM6, SIGLEC15, B3GNT3, SEC14L1, TAF15, CHMP2B, PAEP, CEACAM7

Low expression (342):
PMF1, MMP2, GPR137B, CRYBG2, ZNF225, SEMA6D, PDPN, ITPR2, IDH3B, KL, RAB33A, BNIP1, WARS2, GGH, HLA-DPB1, DLGAP1, BCL11A, MRPS33, SNPH, NSFL1C, SH3BGRL, RAB3GAP1, CNTNAP3B, SPAG7, AFM,
RHOH, PTTG2, HMGN5, CYP7B1, ERMAP, NID1, RAB3A, MRPS18B, HAPLN1, RBX1, GNAL, INTS7, H3C6, FGA, SOCS7, PLXNC1, CACNG5, ZNF711, GPR88, LRRN3, RECK, ERO1B, IFNA5, CD72, COL14A1,
HPN, GPC6, RFXAP, MVD, HIGD2A, MYEF2, TUBA1A, NPY5R, PCCB, KIF1A, ARAF, DOK5, KCNQ2, HAUS7, SLC25A30, CD101, SELE, CLEC11A, PDZD7, OMP, GSDME, PRKACG, FOXB1, POLD2, ADAM21,
NNAT, SCD5, ZNF76, TRPV1, GNAZ, FLT4, RIMS2, CORO2B, NID2, MRPL41, ATP2B3, DTX3, UXT, ERG, PLA2G2A, AOAH, EIF1AY, ITGA7, KIAA0087, LPAR3, PARG, BTN3A3, ANK2, SLC16A2, CRYGB,
GLT8D2, ZNF133, RAB11FIP2, SPRY4, PRPS1, ZBTB35, IDH3G, DPH5, PRKAA1, ST8SIA3, PTGIS, QTRT1, MORN1, SLC1A4, FXYD1, LECT2, HAX1, SAMSN1, AIP, PRKD1, ITK, NDUFA1, TTLL7, KIF25, SND1-IT1,
TP53, ENO1, NHP2, NRDC, MLST8, TM6SF1, TGM4, STMN2, C7, GP5, THPO, CSH1, SLC2A11, UBOX5, BTN2A1, HCFC2, WNT1, SETBP1, CD209, ALPK1, DDX25, MDM4, SCAMP3, UBAP2L, SDC2,
ZSCAN9, SAA3P, PAH, POLR3F, G6PC1, PPIE, POU1F1, CHGB, MCPH1, PRM2, UBXN8, FGFR1, ITGA2B, ZNF329, ELN, PAN2, CDH20, CIC, SLN, ST8SIA2, CHST10, IGSF6, LUC7L2, HLA-DPA1, SMARCA1,
RPP40, VEGFC, RBMX2, ZNF177, EPO, NEU3, MR1, PMS2P3, JAKMIP2, ZCCHC10, CYP2U1, HOMER2, GPX7, EVL, KCNK12, SNRPB2, PLA2G2D, KIF5C, SLC35H1, DCXR, NFATC3, KCNMB2, GATA1, COL11A1, STON1,
CNR2, CCND2, A2M, KCNK2, PARD6B, PHLPP2, LOXL2, BTN2A2, CDH4, LRRC8D, CINP, EPB41L4A, SST, ZHX3, SMARCD3, HTR5A, MRPL20, GYS2, NPPB, SLIT1, CYLD, ASCL3, MINAR1, ZNF692, CFAP45,
BMP3, ACAT1, TUT4, SOX12, DNAAF11, FGF22, GALR3, CCNT1, FAM120C, MED24, PSMF1, FCN1, IGLJ3, RNF17, DYRK4, IGFBP2, DLK1, SIRT4, OPRD1, ZBTB40, WDR33, PMS2P1, VBP1, WWOX, KCNJ8,
RAI2, HAND1, POLM, CAPN6, SLC16A10, H3C7, ABI3BP, LEF1, ABCB7, CCR4, UGT2A1, TRAC, KCNJ16, CETP, CCL21, ACTN3, PPP1R2C, PRND, SLC25A11, CAND2, NDUFB2, NDUFA13, OMD, AMPD2, GPR143,
LOC441204, ARMCX3, DYRK3, THG1L, EIF2S3, NAB2, SHOX2, FHOD3, TFR2, MYH13, AKAP3, SPAG6, C8A, COL1A1, GBX2, BTG4, AIM2, QPCT, ZNF337, TAAR5, CD52, KCNA5, BTN3A1, GDF11, HACD1,
CALML5, TAS2R9, CDKL1, UQCRH, ZNF80, ESRRB, KCNG1, ASTN1, PEG3, MYL7, HOXD13, SLC27A2, SNTG2, FOXI1, KLK8, GRIP1, ARSL, FJX1, GABARAPL3, RPS4X, ZNF701, MAST1, NAALAD2, ENOX2, NFIX,
MPDU1, CD28, CIDEA, CDHR2, TEX15, NETO2, MPP1, PITPNM3, LONRF1, SSR4, CA10, GUCY2C, B3GALT1, LSM7, CALCRL, PROZ, SSTR5
